Curated Gene Ontology annotations of one organism
Evidence codes: ISS sequence or structural similarity

mitochondrial inner membrane (cellular component, GO:0005743)
- MT-CYB (Cytochrome b): located in, ISS

Organism: Scaptonyx fusicauda
